Organism: Homo sapiens
Source: Enrichr library GTEx Aging Signatures 2021
Set type: genes differentially expressed between older and younger samples
Resource: https://gtexportal.org/

Up-regulated or higher (250):
ABCB5, ACTA2-AS1, ACTG2, ADAM33, AGTR2, ALK, ANGPTL7, ANKRD20A17P, ARHGEF26-AS1, ASB5, ASIC4, ASPN, BMPR1B, BNIP3P30, BTBD16, C10orf90, C20orf203, CABCOCO1, CACNA2D3-AS1, CADM2, CDHR4, CDKN2A, CERS1, CHL1-AS1, CHST9,
CMTM5, CNGA3, CNN1, COL4A2-AS2, COL8A1, COMP, COX8C, CRHR1, CRTAC1, CSP2, CT66, CTNNA3, CTXN1, CYP21A1P, DBX2, DCT, DES, DLX5, DMRT3, DOCK4-AS1, DPT, DRD4, DUXAP8, EDA2R, EMX2,
EMX2OS, EPHA5-AS1, EVX2, EYA4, EZHIP, FAM138B, FGFBP2, FMO2, FNDC1, FNDC5, FOXD3, FOXD3-AS1, FOXO6-AS1, FXYD2, GABRA5, GAGE10, GALNT16, GFRA3, GLB1L3, GPAA1P1, GPM6A-AS1, GPM6B, GRP, GSC, H19,
H2BC26, HAND1, HBA1, HBA2, HBB, HBD, HMCN1, HOXD13, HRAT17, HSPB6, IFITM4P, IGF2-AS, ITGBL1, JPH2, KCNIP1-OT1, KERA, KIAA1614-AS1, L1CAM, LINC00466, LINC00504, LINC00519, LINC01018, LINC01164, LINC01273, LINC01289,
LINC01354, LINC01505, LINC01697, LINC01711, LINC01778, LINC01933, LINC02268, LINC02269, LINC02454, LINC02872, LMCD1-AS1, LOC100130370, LOC100131939, LOC100506474, LOC101927392, LOC101927661, LOC101929130, LOC105369203, LOC286178, LOC389895, LOC392787, LRAT, LRRC3-DT, LRRIQ1, LRRTM4,
LYLDT1, LYPD1, MAEL, MEGF10, MEOX2, MGP, MIR99AHG, MKX, MMADHC-DT, MMD2, MMP17, MORN5, MROH2B, MTHFD2P1, MTUS2, MYH11, MYH2, MYL9, MYOT, NCS1, NKAIN3, NKX3-2, NOX4, NPC1L1, NRXN1,
NTM, NTRK1, NUTF2P6, OGN, OR13J1, OTOGL, OXCT1-AS1, P3H2-AS1, PART1, PAX9, PCDHB1, PCP4, PDGFRL, PDZD4, PI16, PKMP3, PLA2G2C, PLA2G5, PLP1, PMP2, PNCK, POLR2F, PPIAP39, PPIAP90, PPP1R3G,
PRND, PRRX1, PRSS42P, PSD, PTCHD4, PTHLH, PTPRQ, PTPRZ1, PURPL, RAB6C-AS1, RASGEF1C, RBM46, RGS8, RHAG, RHOG2P, RN7SL868P, ROR1-AS1, RORB, RPL13AP12, RPL17P50, RPL7L1P9, RPL7P3, RPS16P4, RPS3AP37, RPSAP36,
RTL3, S100B, SAP30-DT, SEC24AP1, SERTM2, SFRP2, SFRP4, SGCG, SHISA3, SHOX2, SLC35F1, SLC35G5, SLC4A1, SLC5A7, SLC6A14P1, SLN, SLURP2, SMIM43, SMPX, SNCA-AS1, SNORD14E, SNX31, SOHLH2, SOX1, SOX1-OT,
SPACDR, SPEF1, SPINK13, SPX, ST6GALNAC4P1, STC1, SUPT20HL1, SUPT20HL2, SYNM, SYNPR, TCEAL2, TGFB2-AS1, THBS4, TPM2, TPPP3, TSHZ2, UNC5B-AS1, VN1R85P, VSTM2B, WDR49, WNT2, XKR4, ZNF676, ZNF732, ZNNT1

Down-regulated or lower (250):
BCL2L14, CDHR5, GDPD2, B3GNT6, RNF186, SLC9A2, FUT6, ST14, CLDN3, CEACAM5, NOX1, GUCA2B, XDH, CBLC, BARX2, CLDN4, NXPE1, GPA33, ABCC13, EFNA2, GJB1, HNF4A, TMEM72, CDH1, CCL15,
EPCAM, TMIGD1, CYP2C18, TSPAN8, TM4SF5, PLEKHG6, LRRC26, PRSS8, C3orf85, FOXA1, CAPN8, LINC02894, SPINT1-AS1, UGT2B17, HES2, DMBT1, ADIPOQ, MAL2, CHP2, CD177, SLC6A19, UGT2A3, TUBAL3, AGR3, COL17A1,
TMEM45B, SMIM22, GUCA2A, SLC13A2, TMEM171, CYP2B6, SACK1B, ATP10B, HOXB-AS4, TJP3, CFTR, MISP, CDX2, SACK1E, ANKRD40CL, BNIP5, PRR15, ZG16, MUC13, HSD17B2, IYD, EPS8L3, LAD1, TMEM82, MOGAT3,
NEU4, HHLA2, UGT1A10, HSD11B2, SULT1B1, CLCA4, AMN, AOC1, TFCP2L1, ADAMDEC1, SMPDL3B, SLC44A4, LYPD8, GCG, KRT19, AQP8, URAD, LINC02023, GUCY2C, KRT20, TMEM125, ALPI, ARL14, IHH, PRR15L,
FAM3D, CCL20, DDC, S100A14, MUC5B, LINC00261, PLEK2, SLC26A3, C1orf210, VIL1, TSPAN1, RAB25, LGALS9B, PLA2G4F, ISX, LRRC19, RETNLB, UGT2B7, OVOL1, CWH43, HNF4G, SPIB, SFN, B4GALNT2, GGT6,
CDX1, ENTPD8, GRHL2, TRIM15, MOGAT2, FGFBP1, MUC2, ESRP1, MS4A12, CA7, F2RL1, LGALS9C, PHGR1, ATOH1, RXFP4, FOXA2, ACY3, NR1H4, GCNT3, GDA, LINC00543, PPP1R14D, SMIM24, SPINK1, PIGR,
MEP1A, SLC27A2, OTOP2, LIPH, CLRN3, POF1B, A1CF, UGT1A8, NR1I2, SLC30A10, TMT1B, SATB2-AS1, CLCA1, CD24, LGALS4, BTNL8, TRIM31, SLC17A4, LCN2, ILDR1, UGT2B15, HMGCS2, AKR1B10, AGR2, HNF1A-AS1,
ANKRD22, MZB1, LINC02441, SOWAHB, PYY, CLDN7, NHERF4, MYO1A, TMPRSS2, TMEM238L, NAT2, MUC12, LINC01559, EHF, CEACAM6, CYP4F2, GPR15LG, CAPN13, BEST2, BICDL2, SMIM32, FUT3, TRIM40, COXFA4L3, ANKS4B,
JCHAIN, B3GNT3, SMIM31, TMPRSS4, FFAR4, GPX2, GBA3, CTSE, ADGRG7, PKP3, REG4, ITLN1, CDHR2, HEPACAM2, FER1L6, FABP2, TINAG, SMIM33, ADTRP, TBX10, TMC5, PLS1, CA1, NXPE4, LRRC31,
CES3, CEACAM7, MUC17, PI3, SI, ERN2, ESRP2, GLOD5, FCGBP, BTNL3, DHRS9, FABP1, CDH17, HNF1B, LOC105375431, CLDN8, KDF1, C11orf86, SLC5A1, MUC4, OLFM4, AP1M2, PDZK1IP1, SHH, UGT1A1

Set: GTEx Colon 20-29 vs 60-69
